# Li-Fraumeni syndrome

Organism: Homo sapiens
Source: GenCC gene-disease validity submissions

Genes (2):
- MDM2 (MDM2 proto-oncogene): supportive (autosomal dominant, Orphanet) PMID:23884452
- TP53 (tumor protein p53): definitive (autosomal dominant, ClinGen) PMID:2046748 PMID:7978053; strong (autosomal dominant, Labcorp Genetics (formerly Invitae)) PMID:191170 PMID:1642235; supportive (autosomal dominant, Orphanet) PMID:20301488; definitive (autosomal dominant, G2P) PMID:1565143 PMID:1565144

Identifier: MONDO:0018875
